Organism: Homo sapiens
Source: GenCC gene-disease validity submissions

Genes (29):
- ARHGEF9 (Cdc42 guanine nucleotide exchange factor 9): definitive (x-linked, ClinGen) PMID:15215304 PMID:21633362
- THOC2 (THO complex subunit 2): definitive (x-linked, ClinGen) PMID:15998806 PMID:22314234
- AGTR2 (angiotensin II receptor type 2): limited (x-linked, PanelApp Australia)
- IQSEC2 (IQ motif and Sec7 domain ArfGEF 2): definitive (x-linked, ClinGen) PMID:28463240 PMID:30206421
- NEXMIF (neurite extension and migration factor): definitive (x-linked, ClinGen) PMID:22531377 PMID:23615299
- FRMPD4 (FERM and PDZ domain containing 4): definitive (x-linked, ClinGen) PMID:19118189 PMID:19344873
- PCDH19 (protocadherin 19): definitive (x-linked, ClinGen) PMID:19214208 PMID:21480887
- SLC35A2 (solute carrier family 35 member A2): definitive (x-linked, ClinGen) PMID:3141404 PMID:23561849
- SMC1A (structural maintenance of chromosomes 1A): definitive (x-linked, ClinGen) PMID:11076961 PMID:16604071
- USP27X (ubiquitin specific peptidase 27 X-linked): moderate (x-linked, ClinGen) PMID:25644381 PMID:31316545
- PJA1 (praja ring finger ubiquitin ligase 1): moderate (x-linked, PanelApp Australia) PMID:32530565
- CDK16 (cyclin dependent kinase 16): limited (x-linked, ClinGen) PMID:16461345 PMID:20510931
- ARX (aristaless related homeobox): definitive (x-linked, ClinGen) PMID:12177367 PMID:12359145; definitive (x-linked, G2P) PMID:1605226 PMID:10353782
- SYN1 (synapsin I): definitive (x-linked, ClinGen) PMID:7568107 PMID:14985377
- KDM5C (lysine demethylase 5C): definitive (x-linked, ClinGen) PMID:15586325 PMID:17320160
- PTCHD1 (patched domain containing 1): definitive (x-linked, ClinGen) PMID:20844286 PMID:25131214
- NLGN3 (neuroligin 3): moderate (x-linked, ClinGen) PMID:8576240 PMID:12669065; moderate (x-linked, Illumina) PMID:12669065 PMID:19360662; strong (x-linked, PanelApp Australia) PMID:12669065 PMID:25167861
- GRIA3 (glutamate ionotropic receptor AMPA type subunit 3): definitive (x-linked, ClinGen) PMID:12848940 PMID:16436610
- HNRNPH2 (heterogeneous nuclear ribonucleoprotein H2): definitive (x-linked, ClinGen) PMID:27545675 PMID:33728377
- ZNF711 (ZFX family zinc finger ZNF711): definitive (x-linked, ClinGen) PMID:19377476 PMID:27993705
- NLGN4X (neuroligin 4 X-linked): definitive (x-linked, ClinGen) PMID:12669065 PMID:14963808
- CLCN4 (Cl-/H+ antiporter 4): definitive (x-linked, ClinGen) PMID:23647072 PMID:25644381
- UPF3B (UPF3B regulator of nonsense mediated mRNA decay): definitive (x-linked, ClinGen) PMID:17704778 PMID:19238151
- PAK3 (p21 (RAC1) activated kinase 3): definitive (x-linked, ClinGen) PMID:9731525 PMID:10946356
- FTSJ1 (FtsJ RNA 2'-O-methyltransferase 1): definitive (x-linked, ClinGen) PMID:15162322 PMID:15342698
- SLITRK2 (SLIT and NTRK like family member 2): limited (x-linked, ClinGen) PMID:35840571 PMID:38283150
- IL1RAPL1 (interleukin 1 receptor accessory protein like 1): definitive (x-linked, ClinGen) PMID:10471494 PMID:16470793
- WDR45 (WD repeat domain 45): definitive (x-linked, ClinGen) PMID:23435086 PMID:26000824
- CNKSR2 (connector enhancer of kinase suppressor of Ras 2): definitive (x-linked, ClinGen) PMID:25223753 PMID:28098945

Shown not to apply (5):
- AGTR2 : disputed evidence (x-linked, ClinGen) PMID:12089445 PMID:22269148
- CLIC2 (CLIC family member 2): disputed evidence (x-linked, ClinGen) PMID:22814392 PMID:28333917
- FAAH2 (fatty acid amide hydrolase 2): disputed evidence (x-linked, ClinGen) PMID:20655035 PMID:25885783
- SHROOM4 (shroom family member 4): disputed evidence (x-linked, ClinGen) PMID:16249884 PMID:25167861
- ZDHHC15 (zDHHC palmitoyltransferase 15): disputed evidence (x-linked, ClinGen) PMID:27479907 PMID:31189538

Disease: X-linked complex neurodevelopmental disorder
Identifier: MONDO:0100148
